high-density lipoprotein particle remodeling
Mus musculus, Gene Ontology annotations

The acquisition, loss or modification of a protein or lipid within a high-density lipoprotein particle, including the hydrolysis of triglyceride by hepatic lipase, with the subsequent loss of free fatty acid, and the transfer of cholesterol esters from LDL to a triglyceride-rich lipoprotein particle by cholesteryl ester transfer protein (CETP), with the simultaneous transfer of triglyceride to LDL.

Identifier: GO:0034375
Synonyms: HDL remodeling; HDL remodelling; high-density lipoprotein particle remodelling
Parent terms: is a plasma lipoprotein particle remodeling
Aspect: biological process
Evidence codes: IBA biological aspect of ancestor; IEA electronic annotation; IMP mutant phenotype; ISO sequence orthology; ISS sequence or structural similarity

Genes annotated directly (9):
- Lipg (lipase G, endothelial type): involved in, IBA; IEA; ISO
- Apom (apolipoprotein M): involved in, IMP PMID:15793583; IBA; IEA; ISO
- Pla2g3 (phospholipase A2, group III): involved in, ISS; IEA; ISO
- Apoc3 (apolipoprotein C-III): involved in, ISO
- Abca5 (ATP-binding cassette, sub-family A member 5): involved in, IMP PMID:20382126
- Scarb1 (scavenger receptor class B, member 1): involved in, IMP PMID:15210842; IMP (occurs in bone marrow macrophage) PMID:21481393
- Lipc (lipase C, hepatic type): involved in, IBA; ISO; IEA
- Pltp (phospholipid transfer protein): involved in, ISS; IBA; IEA; ISO
- Abcg1 (ATP binding cassette subfamily G member 1): involved in, IMP PMID:16556852; IMP (occurs in bone marrow macrophage) PMID:21481393

Genes annotated directly: involved in, IBA (4):
- Pnliprp2 (pancreatic lipase-related protein 2)
- Pnliprp1 (pancreatic lipase related protein 1)
- Lpl (lipoprotein lipase)
- Pnlip (pancreatic lipase)

Genes annotated directly: involved in, IEA; ISO (5):
- Apoa2 (apolipoprotein A-II)
- Apoe (apolipoprotein E)
- Apoa1 (apolipoprotein A-I)
- Lcat (lecithin cholesterol acyltransferase)
- Apoa4 (apolipoprotein A-IV)
